Organism: Homo sapiens
Source: miEAA, miRTarBase mature

microRNAs (10):
- hsa-miR-181b-5p
- hsa-miR-181a-5p
- hsa-miR-4262
- hsa-miR-181d-5p
- hsa-miR-607
- hsa-miR-148b-3p
- hsa-miR-3671
- hsa-miR-489-3p
- hsa-miR-181c-5p
- hsa-miR-548e-5p

microRNA set: IQCG
